# actomyosin contractile ring assembly

Organism: Sus scrofa
Source: Gene Ontology annotations
Aspect: biological process
Evidence codes: IBA biological aspect of ancestor; IEA electronic annotation

The process of assembly of a ring composed of actin, myosin, and associated proteins that will function in cytokinesis.

Genes annotated directly (2):
- RACGAP1 (Rac GTPase activating protein 1): involved in, IEA
- RTKN (rhotekin): involved in, IBA

Further genes annotated to more specific terms (3):
IQGAP1, IQGAP2, IQGAP3

Identifier: GO:0000915
Synonyms: contractile ring assembly; cytokinesis, actomyosin contractile ring assembly
Parent terms: is a assembly of actomyosin apparatus involved in cytokinesis; is a actomyosin contractile ring organization
Child terms with annotated genes: mitotic actomyosin contractile ring assembly (3); actomyosin contractile ring assembly actin filament organization (3)
